microRNA set: positive regulation of transcription from RNA polymerase II promoter in response to endoplasmic reticulum stress (GO:1990440)
Species: Homo sapiens
Database: miEAA, GO Annotations indirect mature

microRNAs (275):
hsa-miR-6779-5p, hsa-miR-4451, hsa-miR-612, hsa-miR-548az-5p, hsa-miR-3529-3p, hsa-miR-3646, hsa-miR-7157-5p, hsa-miR-20a-5p, hsa-miR-5703, hsa-miR-548t-5p, hsa-miR-545-3p, hsa-miR-1283, hsa-miR-211-5p, hsa-miR-485-5p, hsa-miR-548j-3p, hsa-miR-4271, hsa-miR-6766-5p, hsa-miR-6512-3p, hsa-miR-3529-5p, hsa-miR-7150, hsa-miR-92a-2-5p, hsa-miR-519d-5p, hsa-miR-208a-5p, hsa-miR-214-5p, hsa-miR-5197-5p,
hsa-miR-6760-5p, hsa-miR-6835-5p, hsa-miR-4688, hsa-miR-218-5p, hsa-miR-6833-3p, hsa-miR-608, hsa-miR-7114-3p, hsa-miR-4677-5p, hsa-miR-1249-5p, hsa-miR-1256, hsa-miR-5688, hsa-miR-223-3p, hsa-miR-6127, hsa-miR-5193, hsa-miR-155-5p, hsa-miR-30a-5p, hsa-miR-8085, hsa-miR-3689a-3p, hsa-miR-222-3p, hsa-miR-6880-5p, hsa-miR-505-5p, hsa-miR-548am-3p, hsa-miR-5000-5p, hsa-miR-6780a-5p, hsa-miR-377-3p,
hsa-miR-548ah-3p, hsa-miR-331-3p, hsa-miR-6749-3p, hsa-miR-6825-5p, hsa-miR-1180-5p, hsa-miR-4763-3p, hsa-miR-2053, hsa-miR-6720-3p, hsa-miR-491-5p, hsa-miR-196b-5p, hsa-miR-3121-3p, hsa-miR-4286, hsa-miR-106b-5p, hsa-miR-26b-5p, hsa-miR-5192, hsa-miR-3689b-3p, hsa-miR-125a-5p, hsa-miR-4650-3p, hsa-miR-150-5p, hsa-miR-4433a-5p, hsa-miR-200a-3p, hsa-miR-454-3p, hsa-miR-330-3p, hsa-miR-221-3p, hsa-miR-6878-5p,
hsa-miR-6780b-5p, hsa-miR-373-5p, hsa-miR-1179, hsa-miR-4277, hsa-miR-4768-5p, hsa-miR-3130-5p, hsa-miR-6785-5p, hsa-miR-622, hsa-miR-4646-3p, hsa-miR-4650-5p, hsa-miR-15a-5p, hsa-miR-4306, hsa-miR-1260b, hsa-miR-6882-5p, hsa-miR-6720-5p, hsa-miR-519e-5p, hsa-miR-1247-3p, hsa-miR-4291, hsa-miR-627-3p, hsa-miR-125b-5p, hsa-miR-495-3p, hsa-miR-6751-5p, hsa-miR-5579-5p, hsa-miR-2467-3p, hsa-miR-24-3p,
hsa-miR-214-3p, hsa-miR-382-3p, hsa-miR-4255, hsa-miR-1909-3p, hsa-miR-30c-2-3p, hsa-miR-324-5p, hsa-miR-379-5p, hsa-miR-2116-5p, hsa-miR-6845-3p, hsa-miR-208b-5p, hsa-miR-5196-3p, hsa-miR-6752-5p, hsa-miR-372-5p, hsa-miR-8071, hsa-let-7c-5p, hsa-miR-16-5p, hsa-miR-6871-5p, hsa-miR-4254, hsa-miR-6731-5p, hsa-miR-3662, hsa-miR-150-3p, hsa-miR-4477a, hsa-miR-125b-1-3p, hsa-miR-4728-5p, hsa-miR-5693,
hsa-miR-513c-5p, hsa-miR-513b-3p, hsa-miR-937-5p, hsa-miR-216b-3p, hsa-miR-5692a, hsa-miR-1273h-5p, hsa-miR-584-3p, hsa-miR-204-5p, hsa-miR-4267, hsa-miR-194-3p, hsa-miR-3116, hsa-miR-605-5p, hsa-miR-2110, hsa-miR-4682, hsa-miR-6130, hsa-miR-6873-3p, hsa-miR-6883-5p, hsa-miR-561-3p, hsa-miR-4310, hsa-miR-374a-5p, hsa-miR-6129, hsa-miR-5003-5p, hsa-miR-4644, hsa-miR-623, hsa-miR-4725-3p,
hsa-miR-30d-5p, hsa-miR-4482-5p, hsa-miR-374a-3p, hsa-miR-6756-3p, hsa-miR-30a-3p, hsa-miR-335-5p, hsa-miR-4276, hsa-miR-504-5p, hsa-miR-584-5p, hsa-miR-4697-3p, hsa-miR-25-3p, hsa-miR-548x-3p, hsa-miR-300, hsa-miR-96-5p, hsa-miR-7106-5p, hsa-miR-4516, hsa-miR-4729, hsa-miR-4510, hsa-miR-548aj-3p, hsa-miR-4795-5p, hsa-miR-633, hsa-miR-5702, hsa-miR-6799-5p, hsa-miR-515-5p, hsa-miR-30e-5p,
hsa-miR-6803-5p, hsa-miR-93-3p, hsa-miR-135a-3p, hsa-miR-7153-3p, hsa-miR-518c-3p, hsa-miR-1296-3p, hsa-miR-423-5p, hsa-miR-149-3p, hsa-miR-5006-3p, hsa-miR-1224-3p, hsa-miR-28-5p, hsa-miR-1228-3p, hsa-miR-30b-3p, hsa-miR-6780b-3p, hsa-miR-3180-5p, hsa-miR-30c-5p, hsa-miR-30b-5p, hsa-miR-552-5p, hsa-miR-6722-3p, hsa-miR-4755-5p, hsa-miR-371a-5p, hsa-miR-421, hsa-miR-106a-5p, hsa-miR-616-5p, hsa-miR-503-5p,
hsa-miR-6743-5p, hsa-miR-185-5p, hsa-miR-19a-3p, hsa-miR-4531, hsa-miR-4736, hsa-miR-486-3p, hsa-miR-1285-3p, hsa-miR-5695, hsa-miR-5582-3p, hsa-miR-7845-5p, hsa-miR-371b-5p, hsa-miR-6133, hsa-miR-27a-3p, hsa-miR-384, hsa-miR-3127-3p, hsa-miR-10b-5p, hsa-miR-4434, hsa-miR-3613-3p, hsa-miR-28-3p, hsa-miR-3614-3p, hsa-miR-6842-5p, hsa-miR-5587-3p, hsa-miR-6796-3p, hsa-miR-597-5p, hsa-miR-6873-5p,
hsa-miR-18a-5p, hsa-miR-375-3p, hsa-miR-3689c, hsa-miR-21-5p, hsa-miR-3165, hsa-miR-191-5p, hsa-miR-514b-5p, hsa-miR-151a-5p, hsa-miR-494-3p, hsa-miR-1233-5p, hsa-miR-34a-5p, hsa-miR-590-5p, hsa-miR-4433b-5p, hsa-miR-1972, hsa-miR-1264, hsa-miR-92a-1-5p, hsa-miR-660-3p, hsa-miR-6778-5p, hsa-miR-19b-3p, hsa-miR-155-3p, hsa-miR-5589-3p, hsa-miR-199a-5p, hsa-miR-1226-3p, hsa-miR-1207-5p, hsa-miR-4651,
hsa-miR-1225-3p, hsa-miR-342-3p, hsa-miR-6832-3p, hsa-miR-668-3p, hsa-miR-17-5p, hsa-miR-197-3p, hsa-miR-7110-5p, hsa-miR-424-5p, hsa-miR-6756-5p, hsa-miR-4645-3p, hsa-miR-548aq-3p, hsa-miR-663a, hsa-miR-4773, hsa-miR-548n, hsa-miR-548ae-3p, hsa-miR-26a-1-3p, hsa-miR-22-5p, hsa-miR-4780, hsa-miR-638, hsa-miR-30e-3p, hsa-miR-1260a, hsa-miR-205-3p, hsa-miR-3184-5p, hsa-miR-6797-5p, hsa-miR-3065-5p
